Organism: Homo sapiens
Source: Gene Ontology annotations
Aspect: biological process
Evidence codes: IBA biological aspect of ancestor; IDA direct assay; IEA electronic annotation; IMP mutant phenotype; ISS sequence or structural similarity; NAS non-traceable author statement

Genes annotated directly (22):
- DYNC2H1 (dynein cytoplasmic 2 heavy chain 1): involved in, NAS PMID:31451806; NAS PMID:32229580; IBA
- IFT140 (intraflagellar transport 140): involved in, IMP (has input IFT88; has input IFT46) PMID:22503633; NAS PMID:27806291; IBA; IEA
- DYNC2LI1 (dynein cytoplasmic 2 light intermediate chain 1): involved in, NAS PMID:31451806; NAS PMID:32229580; IEA; IBA
- DYNLRB2 (dynein light chain roadblock-type 2): involved in, NAS PMID:31451806
- CILK1 (ciliogenesis associated kinase 1): involved in, ISS; IEA
- WDR35 (WD repeat domain 35): acts upstream of or within, IMP PMID:20889716 | involved in, NAS PMID:27806291; IBA
- DYNC2I1 (dynein 2 intermediate chain 1): involved in, IDA PMID:29742051; IDA PMID:30649997; NAS PMID:31451806; NAS PMID:32229580
- DYNLT1 (dynein light chain Tctex-type 1): involved in, NAS PMID:31451806; NAS PMID:32229580
- IFT43 (intraflagellar transport 43): involved in, IMP PMID:21378380; NAS PMID:27806291; IBA
- IFT122 (intraflagellar transport 122): involved in, NAS PMID:27806291; ISS; IBA
- DYNLL2 (dynein light chain LC8-type 2): involved in, NAS PMID:31451806
- IFT27 (intraflagellar transport 27): involved in, IDA (part of negative regulation of protein localization to ciliary membrane) PMID:40384633
- ARRB1 (arrestin beta 1): involved in, IDA (part of negative regulation of protein localization to ciliary membrane) PMID:40384633
- TTC21A (tetratricopeptide repeat domain 21A): involved in, IBA
- DYNLRB1 (dynein light chain roadblock-type 1): involved in, NAS PMID:31451806; NAS PMID:32229580
- GRK2 (G protein-coupled receptor kinase 2): involved in, IDA (part of negative regulation of protein localization to ciliary membrane) PMID:40384633
- TTC21B (tetratricopeptide repeat domain 21B): involved in, NAS PMID:27806291; IBA
- WDR19 (WD repeat domain 19): acts upstream of or within, IMP PMID:20889716 | involved in, NAS PMID:27806291; IEA; IBA
- DYNLL1 (dynein light chain LC8-type 1): involved in, NAS PMID:31451806; NAS PMID:32229580; IBA
- DYNC2I2 (dynein 2 intermediate chain 2): involved in, IMP PMID:29742051; IMP PMID:30649997; NAS PMID:31451806; NAS PMID:32229580; 1 more
- DYNLT2B (dynein light chain Tctex-type 2B): involved in, IMP PMID:29742051; NAS PMID:31451806; NAS PMID:32229580
- DYNLT3 (dynein light chain Tctex-type 3): involved in, NAS PMID:31451806

Complexes and other annotated entities (9):
- Dynein-2 complex, light-chain variant 1: involved in, NAS PMID:32229580
- Dynein-2 complex, light-chain variant 2: involved in, NAS PMID:31451806
- Dynein-2 complex, light-chain variant 3: involved in, NAS PMID:31451806
- Dynein-2 complex, light-chain variant 4: involved in, NAS PMID:31451806
- Dynein-2 complex, light-chain variant 5: involved in, NAS PMID:31451806
- Dynein-2 complex, light-chain variant 6: involved in, NAS PMID:31451806
- Dynein-2 complex, light-chain variant 7: involved in, NAS PMID:31451806
- Dynein-2 complex, light-chain variant 8: involved in, NAS PMID:31451806
- Intraflagellar transport complex A: involved in, NAS PMID:27806291

GO term: intraciliary retrograde transport
The directed movement of large protein complexes along microtubules from the tip of a cilium (also called flagellum) toward the cell body, mediated by motor proteins.
Identifier: GO:0035721
Synonyms: intraflagellar retrograde transport
Parent terms: is a intraciliary transport
